Cerebellum cancer
Homo sapiens, miEAA, MNDR precursor

microRNAs (134):
hsa-let-7a-1, hsa-let-7a-2, hsa-let-7a-3, hsa-let-7f-1, hsa-let-7f-2, hsa-mir-1-1, hsa-mir-1-2, hsa-mir-101-1, hsa-mir-101-2, hsa-mir-103a-1, hsa-mir-103a-2, hsa-mir-103b-1, hsa-mir-103b-2, hsa-mir-105-1, hsa-mir-105-2, hsa-mir-1233-1, hsa-mir-1233-2, hsa-mir-124-1, hsa-mir-124-2, hsa-mir-124-3, hsa-mir-125b-1, hsa-mir-125b-2, hsa-mir-128-1, hsa-mir-128-2, hsa-mir-1285-1,
hsa-mir-1285-2, hsa-mir-129-1, hsa-mir-129-2, hsa-mir-1302-1, hsa-mir-1302-2, hsa-mir-1302-3, hsa-mir-1302-4, hsa-mir-1302-5, hsa-mir-1302-6, hsa-mir-1302-7, hsa-mir-1302-8, hsa-mir-133a-1, hsa-mir-133a-2, hsa-mir-135a-1, hsa-mir-135a-2, hsa-mir-138-1, hsa-mir-138-2, hsa-mir-153-1, hsa-mir-153-2, hsa-mir-16-1, hsa-mir-16-2, hsa-mir-181a-1, hsa-mir-181a-2, hsa-mir-181b-1, hsa-mir-181b-2,
hsa-mir-194-1, hsa-mir-194-2, hsa-mir-196a-1, hsa-mir-196a-2, hsa-mir-199a-1, hsa-mir-199a-2, hsa-mir-19b-1, hsa-mir-19b-2, hsa-mir-218-1, hsa-mir-218-2, hsa-mir-24-1, hsa-mir-24-2, hsa-mir-26a-1, hsa-mir-26a-2, hsa-mir-29b-1, hsa-mir-29b-2, hsa-mir-30c-1, hsa-mir-30c-2, hsa-mir-3130-1, hsa-mir-3130-2, hsa-mir-3179-1, hsa-mir-3179-2, hsa-mir-3179-3, hsa-mir-320b-1, hsa-mir-320b-2,
hsa-mir-320c-1, hsa-mir-320c-2, hsa-mir-320d-1, hsa-mir-320d-2, hsa-mir-329-1, hsa-mir-329-2, hsa-mir-372, hsa-mir-373, hsa-mir-376a-1, hsa-mir-376a-2, hsa-mir-378d-1, hsa-mir-378d-2, hsa-mir-450a-1, hsa-mir-450a-2, hsa-mir-509-1, hsa-mir-509-2, hsa-mir-509-3, hsa-mir-512-1, hsa-mir-512-2, hsa-mir-513a-1, hsa-mir-513a-2, hsa-mir-514a-1, hsa-mir-514a-2, hsa-mir-514a-3, hsa-mir-515-1,
hsa-mir-515-2, hsa-mir-516a-1, hsa-mir-516a-2, hsa-mir-516b-1, hsa-mir-516b-2, hsa-mir-518a-1, hsa-mir-518a-2, hsa-mir-519a-1, hsa-mir-519a-2, hsa-mir-521-1, hsa-mir-521-2, hsa-mir-526a-1, hsa-mir-526a-2, hsa-mir-548a-1, hsa-mir-548a-2, hsa-mir-548a-3, hsa-mir-548d-1, hsa-mir-548d-2, hsa-mir-550a-1, hsa-mir-550a-2, hsa-mir-550a-3, hsa-mir-550b-1, hsa-mir-550b-2, hsa-mir-7-1, hsa-mir-7-2,
hsa-mir-7-3, hsa-mir-9-1, hsa-mir-9-2, hsa-mir-9-3, hsa-mir-92a-1, hsa-mir-92a-2, hsa-mir-941-1, hsa-mir-941-3, hsa-mir-941-4
